Organism: Homo sapiens
Source: Harmonizome dataset CTD Gene-Disease Associations
Set type: disease
Association: gene-disease associations by manual literature curation
Measurement: association by literature curation

Genes (45):
- RBP3 (retinol binding protein 3)
- CRYAA (crystallin alpha A)
- SERPINF1 (serpin family F member 1)
- ALB (albumin)
- CRYBB2 (crystallin beta B2)
- CALB2 (calbindin 2)
- SOD2 (superoxide dismutase 2)
- HSPA9 (heat shock protein family A (Hsp70) member 9)
- SAG (S-antigen visual arrestin)
- IL4 (interleukin 4)
- TGFB1 (transforming growth factor beta 1)
- IL1B (interleukin 1 beta)
- VEGFA (vascular endothelial growth factor A)
- IL6 (interleukin 6)
- IL10 (interleukin 10)
- NR3C1 (nuclear receptor subfamily 3 group C member 1)
- VCAM1 (vascular cell adhesion molecule 1)
- TNF (tumor necrosis factor)
- RELA (RELA proto-oncogene, NF-kB subunit)
- PLA2G4A (phospholipase A2 group IVA)
- IL3 (interleukin 3)
- CSF2 (colony stimulating factor 2)
- NOS2 (nitric oxide synthase 2)
- BAX (BCL2 associated X, apoptosis regulator)
- SELE (selectin E)
- LPIN1 (lipin 1)
- HLA-DRA (major histocompatibility complex, class II, DR alpha)
- MYC (MYC proto-oncogene, bHLH transcription factor)
- CDKN1A (cyclin dependent kinase inhibitor 1A)
- CYP3A4 (cytochrome P450 family 3 subfamily A member 4)
- CD68 (CD68 molecule)
- PTGS2 (prostaglandin-endoperoxide synthase 2)
- IL17A (interleukin 17A)
- MMP1 (matrix metallopeptidase 1)
- IL5 (interleukin 5)
- TLR4 (toll like receptor 4)
- IL1A (interleukin 1 alpha)
- IL2 (interleukin 2)
- HPGD (15-hydroxyprostaglandin dehydrogenase)
- MCL1 (MCL1 apoptosis regulator, BCL2 family member)
- ACADM (acyl-CoA dehydrogenase medium chain)
- MUCL1 (mucin like 1)
- MPO (myeloperoxidase)
- IGF1 (insulin like growth factor 1)
- DUSP1 (dual specificity phosphatase 1)

Gene set: Uveitis
Link: http://ctdbase.org/detail.go?type=disease&acc=MESH:D014605
